# lncRNA-CTS

Organism: Homo sapiens
Source: LncTarD

Positively regulated targets (1):
- ZEB2 (zinc finger E-box binding homeobox 2): Cervical cancer, ceRNA(miR-505), cell invasion(+);cell migration(+);epithelial to mesenchymal transition(+); PMID 31499118
